Transcription factor: POU1F1 (POU class 1 homeobox 1)
Organism: Homo sapiens
Source: TFLink, small- and large-scale evidence

Targets (13):
CGA, GH1, KCTD11, PBX1, GHR, POU1F1, GH2, VDR, BDKRB1, TSHB, PRL, REN, INSM1
